Set: TG(24:1(15Z)/20:3(5Z,8Z,11Z)/18:4(6Z,9Z,12Z,15Z))
Species: Homo sapiens
Database: Harmonizome dataset HMDB Metabolites of Enzymes
Link: http://www.hmdb.ca/metabolites/HMDB52119
Set type: metabolite
Association: protein-metabolite associations by manual literature curation
Measurement: association by literature curation

Genes (34):
APOA1, APOA4, APOA5, APOB, APOC3, APOE, CD36, CEL, CES1, CETP, CPT1A, CPT1B, CPT2, DGAT1, DGAT2, LIPA, LIPC, LIPE, LIPF, LIPG, LPL, MGLL, MOGAT1, MOGAT2, MOGAT3,
MTTP, P4HB, PLB1, PNLIP, PNLIPRP1, PNLIPRP2, PNPLA3, PNPLA4, SLC27A1
